Organism: Drosophila melanogaster
Source: Gene Ontology annotations
Aspect: molecular function
Evidence codes: IDA direct assay; IEA electronic annotation; IPI physical interaction; ISS sequence or structural similarity

Genes annotated directly (3):
- Dh44-R2: enables, IPI with Dh44 PMID:19749107; IEA; ISS PMID:10908591
- Dh31-R: enables, IPI with Dh31 PMID:15781884
- Dh44-R1: enables, IDA PMID:14747406; IPI with Dh44 PMID:19749107; IEA; ISS PMID:10908591

GO term: diuretic hormone receptor activity
Combining with a diuretic hormone and transmitting the signal to initiate a change in cell activity.
Identifier: GO:0008036
Parent terms: is a signaling receptor activity
